Organism: Mus musculus
Source: MSigDB 2026.2.Mm, Mammalian Phenotype Ontology

Members (6):
Tshz1, Chd7, Prrx1, Gsc, Kl, Gas1

Set: MP_ABNORMAL_MALLEUS_MANUBRIUM_MORPHOLOGY
any structural anomaly in the handle of the malleus, which extends downward, inward, and backward from the neck of the malleus and is embedded throughout its length in the tympanic membrane
Exact source: MP:0008374
